# Resistin as a regulator of inflammation

Organism: Homo sapiens
Source: Harmonizome dataset WikiPathways Pathways 2024
Set type: pathway
Association: protein-pathway associations from curated pathways
Measurement: association by literature curation

Genes (33):
MAPK1, AKT3, ITPR1, IKBKB, RELA, PLCD4, PLCG2, PLCG1, PIK3CG, PIK3CD, TNF, RETN, PIK3CB, CXCL8, AKT1, PLCE1, PLCB4, IL12B, MAPK14, PLCD3, CHUK, IL12A, PIK3CA, NFKB1, PLCB1,
IKBKG, MAPK3, PLCD1, PLCB3, NFKBIA, IL6, PLCB2, AKT2

Link: https://www.wikipathways.org/pathways/WP4481.html
